Organism: Homo sapiens
Source: Enrichr library Rare Diseases AutoRIF Gene Lists
Set type: genes associated with a disease
Resource: https://amp.pharm.mssm.edu/geneshot/

Genes (15):
APOD, PIP, KRAS, KRT14, PALM, KIT, GATA3, SLN, BRAF, SCAP, PIK3CA, COIL, MKI67, LAT, CEACAM5

Gene set: Papillary eccrine adenoma
